BL1163 (SNIP1)
Homo sapiens, Harmonizome dataset NURSA Protein Complexes

Set type: protein complex
Association: protein-protein complex associations by identification of protein in complex recovered using IP-MS
Measurement: protein complex by immuno-precipitation followed by mass spectrometry

Genes (200):
ACACA, ACIN1, ACTB, ACTBL2, ACTC1, ACTG1, ACTG2, ANLN, API5, ARPC5L, B3GLCT, CCAR2, CCT2, CDAN1, CENPH, CHD9, CKAP5, CLCF1, CLTC, CMAS, CNNM3, DCD, DDB1, DDX17, DDX21,
DDX39A, DDX5, DDX52, DHX15, DHX9, DIAPH1, DIDO1, DKC1, DSG1, DSP, EEF1A1, EEF1A2, EEF1D, EEF1G, EIF3A, EIF3B, EIF3C, EIF3CL, EIF3D, EIF3E, EIF3F, EIF3G, EIF3H, EIF3I, EIF3J,
EIF3K, EIF3L, EIF3M, EIF4A2, EIF4A3, EIF4G1, EML3, EXOSC6, F3, FHL3, FLNA, FLNB, GTF2I, GTF2IRD2B, H2BC10, HCFC1, HK1, HNRNPA1, HNRNPK, HNRNPM, HNRNPR, HNRNPU, HRNR, HSP90AA1, HSP90AB1,
HSPA1A, HSPA1B, HSPA1L, HSPA2, HSPA5, HSPA6, HSPA8, HSPB1, IGFBP3, IQGAP1, IRF2BP2, JUP, KHDRBS1, KIF20B, KIF21B, L1TD1, LIMCH1, LMNA, LRTOMT, LYZ, MAD1L1, MAGED2, MATR3, MDC1, MKI67,
MTHFS, MTREX, NADK, NDC80, NOLC1, NSRP1, NUCLEOLIN, NUMA1, PABPC1, PAK4, PARP1, PARP9, PCBP1, PCBP2, PCBP3, PCMTD2, PDS5A, PHGDH, POF1B, POLDIP3, PPIB, PPIL4, PRPF19, PRPF8, PRRC2A,
PRRC2B, PRRC2C, PUF60, RACGAP1, RALGAPB, RAVER1, RBBP7, RBM25, RBM39, RFC2, RFC3, RFC4, RIF1, RPL10A, RPL11, RPL13, RPL18, RPL18A, RPL19, RPL6, RPL7, RPL7A, RPL8, RPLP0, RPRD2,
RPS2, RPS3, RPS3A, RPS4X, RPS4Y1, RPS4Y2, RPS6, RPS7, RPS8, RPS9, RUVBL1, RUVBL2, SCAF4, SEPTIN9, SHROOM3, SNIP1, SNRNP200, SRRM2, STAT4, STAU2, SYCP2L, TARDBP, TCOF1, TMPO, TOP2A,
TOP2B, TPR, TRAPPC8, TRIM28, TRIOBP, TRIP13, TUBA1C, TUBA3E, TUBB, TUBB2A, TUBB4B, TUBB6, U2AF1, UBA52, UBQLN1, UBQLN4, UBR4, UGT1A3, VIM, WASL, WDR19, WIPF2, YTHDC2, ZNF513, ZNF75D
